YIF1 (Saccharomyces cerevisiae): relations recorded in curated interaction databases

YIF1 interacts with ATF2 (IntAct/BioGRID) [PMID 18719252]; COQ5 (IntAct/BioGRID) [PMID 18719252]; NAB2 (BioGRID) [PMID 19840948]; PKP2 (BioGRID) [PMID 16319894]; SNX3 (IntAct/BioGRID) [PMID 15263065].